# B-2-like cell, Lymph

Organism: Mus musculus
Source: CellMarker 2.0
Tissue: Lymph
Condition: normal

Marker genes (2):
- Cd23: experiment (PMID 32673538)
- Fcer2a (Fc receptor, IgE, low affinity II, alpha polypeptide): experiment (PMID 32673538)

Papers: Meta-Analysis of Leukocyte Diversity in Atherosclerotic Mouse Aortas. Circulation research 2020 (PMID 32673538)
